Set: EPI-2219-1 (MAPK3)
Species: Homo sapiens
Database: Harmonizome dataset NURSA Protein Complexes
Set type: protein complex
Association: protein-protein complex associations by identification of protein in complex recovered using IP-MS
Measurement: protein complex by immuno-precipitation followed by mass spectrometry

Genes (39):
TUBB6, NUMA1, RPS8, TUBA3E, RAD51, EIF4A2, HSPA5, LMNA, LYZ, EXOSC6, HSP90AA1, POLR2E, DCD, HSPA8, HSPA1B, HSPA6, DDX17, TUBB2A, PCBP1, RFC4, GTF2I, TRIP13, RPS4X, TUBB, HSPA13,
PRDX1, HSP90AB1, PCBP2, RPL13, RFC3, PCBP3, ACTG2, POLDIP3, TOP2A, LDHA, DSP, ACTG1, TUBB4B, CFAP100
